Organism: Macaca mulatta
Source: Gene Ontology annotations
Aspect: biological process
Evidence codes: IEA electronic annotation

Genes annotated directly: involved in, IEA (4):
ADTRP, GDF15, HOXA7, IL33

Further genes annotated to more specific terms (25):
AKT1, APOD, BCR, C5, C5AR2, CCL21, CCL28, CCN3, CD300A, CD69, DPP4, DUSP1, EMILIN1, GCSAM, IL27RA, KLRK1, LRCH1, MIA3, PADI2, PLCB1, PTGER4, SLIT2, STAP1, TNFAIP6, WASL

GO term: negative regulation of leukocyte migration
Any process that stops, prevents, or reduces the frequency, rate, or extent of leukocyte migration.
Identifier: GO:0002686
Synonyms: down regulation of leukocyte migration; down-regulation of leukocyte migration; downregulation of leukocyte migration; negative regulation of immune cell migration; negative regulation of leucocyte migration
Parent terms: is a negative regulation of immune system process; is a regulation of leukocyte migration; is a negative regulation of cell migration
Regulates: negatively regulates leukocyte migration
Child terms with annotated genes: negative regulation of leukocyte chemotaxis (10); negative regulation of cellular extravasation (6); negative regulation of mononuclear cell migration (18); negative regulation of neutrophil migration (4); negative regulation of eosinophil migration (2)
